retinitis pigmentosa 27
Xenopus tropicalis, Alliance of Genome Resources disease annotations

A retinitis pigmentosa that has material basis in mutation in the NRL gene on chromosome 14q11.

Identifier: DOID:0110397
Synonyms: RP27
Parent terms: is a autosomal dominant disease; is a retinitis pigmentosa
Evidence codes: IEA electronic annotation

Associated genes (1):
- nrl (neural retina leucine zipper): implicated via orthology, IEA based on NRL (Hsa)
